Gene list: mRNA Processing(Homo sapiens)
Species: Homo sapiens
Database: Harmonizome dataset WikiPathways Pathways 2014
Link: http://www.wikipathways.org/instance/WP411_r79980
Set type: pathway

Genes (137):
SUGP2, SRSF6, NONO, SF3A3, PSKH1, HNRNPA2B1, PWARSN, CLK4, SNRPD3, HNRNPL, CLK1, SNRPE, SRSF4, SF3B5, CLK3, RBM17, RNPS1, CELF4, PRPF40A, DICER1, PTBP1, SPOP, HNRNPU, DHX16, SNRPB,
SRSF5, DHX9, GATC, SFPQ, PRP4K, RPL36A-HNRNPH2, CSTF1, CPSF3, MIR1234, TXNL4A, RBM39, HNRNPR, NXF1, SNURF, PRPF18, CPSF1, SNORD61, LSM2, SRPK2, HNRNPH2, TMED10, HNRNPA3P1, LSM7, CPSF4, CD2BP2,
SNRPN, CSTF2, U2AF1, PRPF8, SF3B2, SMC1A, CELF2, SRSF2, DHX38, CLP1, XRN2, PAPOLA, SF3A1, SNRPD2, SREK1, SF3B1, PRPF6, DDX20, PTBP2, HNRNPD, SRRM1, PABPN1, RNU2-1, FUS, SNORD107,
SNRNP70, RNU2-2, SRSF7, CSTF2T, SUGP1, PRMT2, METTL3, SF3B4, SRSF3, SNRPD1, POLR2A, CSTF3, SRSF10, RBM5, HNRNPC, HNRNPM, DHX15, DNAJC8, PRPF4, MIR939, MIR4745, RBMX, MIR636, YBX1, PHF5A,
SNRNP40, HNRNPK, HNRNPAB, DHX8, CPSF2, SRP54, SNRPA, SFSWAP, U2AF2, SUPT5H, RNMT, SRPK1, NCBP2, SNRPF, NCBP1, HNRNPA1, PRMT1, PRPF3, CELF1, PPM1G, EFTUD2, CLK2, NUDT21, SNRPG, SNRPB2,
DDX1, SRSF1, SNRPA1, HNRNPH1, CDC40, SRSF9, RNGTT, PCBP2, CLASRP, TRA2B, SF3A2, SF3B3
